Color blindness
Homo sapiens, DisGeNET, curated associations

UMLS: C0242225
Class: Disease or Syndrome

Associated genes (5):
- CNGA3 (cyclic nucleotide gated channel subunit alpha 3): score 0.31; CTD; 1 papers
- PDE6H (phosphodiesterase 6H): score 0.31; CTD; 1 papers
- GNAT2 (G protein subunit alpha transducin 2): score 0.30; CTD; 1 papers
- ATF6 (activating transcription factor 6): score 0.30; CTD; 1 papers
- CNGB3 (cyclic nucleotide gated channel subunit beta 3): score 0.30; CTD; 1 papers
